Organism: Homo sapiens
Source: Harmonizome dataset GO Molecular Function Annotations
Set type: molecular function
Association: gene-molecular function associations from curated gene annotations
Measurement: association by literature curation

Genes (18):
APOBEC1, ZFP36, TIAL1, ELAVL1, EXOSC4, ELAVL4, EXOSC9, ELAVL3, CPEB1, MEX3D, EXOSC8, TIA1, CPEB3, CPEB2, NUDT21, HNRNPA0, ZFP36L2, DND1

Gene list: au-rich element binding
Interacting selectively and non-covalently with a region of RNA containing frequent adenine and uridine bases. (Gene Ontology, GO_0017091)
Link: http://amigo.geneontology.org/amigo/term/GO:0017091
